Organism: Macaca mulatta
Source: Gene Ontology annotations
Aspect: biological process
Evidence codes: IEA electronic annotation

Genes annotated directly (2):
- BOD1 (biorientation of chromosomes in cell division 1): involved in, IEA
- AURKB (aurora kinase B): involved in, IEA

GO term: mitotic sister chromatid biorientation
The mitotic cell cycle process in which sister chromatids establish stable, end-on attachments to the plus ends of microtubules emanating from opposite spindle poles, oriented such that separation can proceed. This is the final step in metaphase plate congression.
Identifier: GO:1990758
Parent terms: is a sister chromatid biorientation; is a attachment of mitotic spindle microtubules to kinetochore
